response to acidic pH (GO:0010447)
Homo sapiens, miEAA, GO Annotations indirect mature

microRNAs (61):
- hsa-miR-106b-5p
- hsa-miR-122-5p
- hsa-miR-1468-3p
- hsa-miR-147a
- hsa-miR-15a-5p
- hsa-miR-15b-5p
- hsa-miR-16-5p
- hsa-miR-17-5p
- hsa-miR-185-5p
- hsa-miR-192-5p
- hsa-miR-195-5p
- hsa-miR-19a-3p
- hsa-miR-19b-3p
- hsa-miR-20a-5p
- hsa-miR-20b-5p
- hsa-miR-215-5p
- hsa-miR-26b-5p
- hsa-miR-32-5p
- hsa-miR-331-3p
- hsa-miR-3622a-3p
- hsa-miR-3622b-3p
- hsa-miR-3672
- hsa-miR-3911
- hsa-miR-3978
- hsa-miR-4265
- hsa-miR-4271
- hsa-miR-4296
- hsa-miR-4322
- hsa-miR-4433a-3p
- hsa-miR-4433b-3p
- hsa-miR-4533
- hsa-miR-4725-3p
- hsa-miR-4747-5p
- hsa-miR-4768-3p
- hsa-miR-4786-5p
- hsa-miR-4794
- hsa-miR-4803
- hsa-miR-5196-5p
- hsa-miR-519d-3p
- hsa-miR-544b
- hsa-miR-548e-5p
- hsa-miR-548p
- hsa-miR-574-5p
- hsa-miR-587
- hsa-miR-642a-5p
- hsa-miR-644a
- hsa-miR-664a-5p
- hsa-miR-6765-3p
- hsa-miR-6780b-5p
- hsa-miR-6783-5p
- hsa-miR-6849-3p
- hsa-miR-6864-3p
- hsa-miR-6867-5p
- hsa-miR-7162-3p
- hsa-miR-769-5p
- hsa-miR-7845-5p
- hsa-miR-8063
- hsa-miR-8066
- hsa-miR-92a-3p
- hsa-miR-92b-3p
- hsa-miR-93-5p
